Phyllotis limatus: curated Gene Ontology annotations
Source: UniProt-GOA
Evidence codes: ISS sequence or structural similarity

mitochondrial inner membrane (cellular component, GO:0005743)
- MT-CYB (Cytochrome b): located in, ISS
